microRNA set: RP11-356M20.3
Species: Homo sapiens
Database: miEAA, NPInter mature

microRNAs (1):
hsa-miR-106a-3p
